Organism: Homo sapiens
Source: Probes & Drugs

Targets (13):
- AKT1 (AKT serine/threonine kinase 1): inhibitor; biochemical pActivity 5.74
- AKT2 (AKT serine/threonine kinase 2): inhibitor; biochemical pActivity 5.93
- AKT3 (AKT serine/threonine kinase 3): inhibitor; biochemical pActivity 5.79
- GRK2 (G protein-coupled receptor kinase 2): inhibitor; biochemical pActivity 5.8
- MAP2K1 (mitogen-activated protein kinase kinase 1): inhibitor; biochemical pActivity 5.74
- MAP2K2 (mitogen-activated protein kinase kinase 2): inhibitor; biochemical pActivity 5.79
- MAP4K3 (mitogen-activated protein kinase kinase kinase kinase 3): inhibitor; biochemical pActivity 5.85
- MAPK10 (mitogen-activated protein kinase 10): inhibitor; biochemical pActivity 6.7
- MAPK8 (mitogen-activated protein kinase 8): biochemical pActivity 5.0
- MAPK9 (mitogen-activated protein kinase 9): inhibitor; biochemical pActivity 6.5
- NQO1 (NAD(P)H quinone dehydrogenase 1): inhibitor; biochemical pActivity 5.97
- RIOK2 (RIO kinase 2): inhibitor; biochemical pActivity 5.84
- TP53RK (TP53 regulating kinase): inhibitor; biochemical pActivity 5.64

Compound: TCS JNK 5a
